skeletal muscle, large intestine
Homo sapiens, Human Reference Atlas ASCT+B tables

Located in: external anal sphincter
Organ: large intestine

Gene markers (1):
DES

Protein markers (1):
DES
